Organism: Aspergillus nidulans FGSC A4
Source: Gene Ontology annotations
Aspect: molecular function
Evidence codes: IEA electronic annotation

Genes annotated directly (1):
- ANIA_05346: enables, IEA

GO term: chitobiosyldiphosphodolichol beta-mannosyltransferase activity
Catalysis of the reaction: an N,N'-diacetylchitobiosyl-diphospho-di-trans,poly-cis-dolichol + GDP-alpha-D-mannose = a beta-D-Man-(1->4)-beta-D-GlcNAc-(1->4)-alpha-D-GlcNAc-diphospho-di-trans,poly-cis-dolichol + GDP + H+.
Identifier: GO:0004578
Parent terms: is a beta-1,4-mannosyltransferase activity; is a GlcNAc(2)-PP-Dol mannosyltransferase activity
